# negative regulation of cellular carbohydrate metabolic process (GO:0010677)

Organism: Saccharomyces cerevisiae
Source: YeastEnrichr library GO Biological Process 2018
Set type: genes annotated to a Gene Ontology biological process

Genes (10):
- VID30 (glucose-induced degradation complex subunit VID30)
- FYV10 (glucose-induced degradation complex subunit FYV10)
- GID7 (glucose-induced degradation complex subunit GID7)
- UBP14 (ubiquitin-specific protease UBP14)
- GID10 (Gid10p)
- GID8 (glucose-induced degradation complex subunit GID8)
- UBC8 (E2 ubiquitin-conjugating protein UBC8)
- VID24 (glucose-induced degradation complex subunit VID24)
- RMD5 (ubiquitin-protein ligase RMD5)
- VID28 (glucose-induced degradation complex subunit VID28)
